hsa-miR-153-5p
Homo sapiens, DIANA-TarBase v9

Targets supported by HITS-CLIP (200):
DPYSL2, RBBP6, MAP1B, CTDSPL2, LONP2, FAM13B, AGGF1, UBQLN1, MYH9, NUBPL, KIF21A, TNPO3, CNOT8, ATL2, SMARCA5, SPTBN1, TRIM32, STXBP5, ARHGDIB, ARFGEF1, CADM2, MRPS34, ANK2, CNTNAP4, FAM171A1,
ZNF280B, PLEKHA5, TRPM7, CCT7, SPTAN1, DCP1A, ONECUT2, AQR, YTHDF3, CEP44, MKLN1, MYO10, THOC7, BLTP3B, MARCHF6, AGTPBP1, TCP1, VPS50, KPNA1, RGS7, MYCBP2, GLMN, CLIP1, ARL6, QSER1,
MAN2A1, ZBTB1, MAP3K12, UBQLN2, VPS35, SORBS1, CLCN3, CCDC88A, ATRAID, BOD1L1, PDZD2, ATG9A, PRRC2C, TAFA1, ATXN1L, CNKSR2, RIF1, ENSG00000285542, ERI3, SYN2, WNK1, SPECC1L, ENSG00000285000, CCT8, CCSER2,
NUB1, PLEKHB1, TCEAL7, RALBP1, PBDC1, SDHB, RORA, ADGRG1, CAMSAP1, FHL1, ABI2, HSPH1, ASCC3, HNRNPC, UCHL5, PDE4B, SIRT1, GABRA5, FIP1L1, LRRC3B, ENSG00000287694, EMILIN2, TGFBR1, CSE1L, RALYL,
ARHGEF7, CFAP97, IBTK, PALLD, ST13, NSD3, LRIF1, CEP43, SLC12A2, ZC3H11A, MAP3K1, NRAS, ISCA1, ARID4A, PLS3, GPR155, SPECC1L-ADORA2A, GOLGB1, FAM133A, HERC1, FNBP1, DST, CAMK2G, RANBP3L, PAN3,
CSMD1, HERC2, MAPK1, DNAJC3, PPP1R9A, EOMES, MACF1, CCDC112, ANKRD44, SERPINI1, KBTBD3, PCDH18, FAM76B, TBC1D31, NCK1, SMG7, RAPGEF5, ZBED6, SMARCA1, ARID1A, TNR, ROCK2, STAU2, ZNF462, LEO1,
STT3B, SYNE1, NDUFS1, ENSG00000282278, NLGN2, GRAMD1B, TADA2B, MED10, POMP, FBXO3, SCG3, DCTN2, ETV5, SLC39A10, CDKL3, SPART, CSNK2A3, TESK2, KLF7, DEK, FGFR1OP2, PAPOLA, PPM1A, CNTNAP2, AGO3,
TOP2B, DYNC1H1, CCDC80, ARHGAP20, R3HDM1, APLP2, FN1, LTN1, WDR26, N4BP2, MRAS, ARHGAP32, ZFAND5, MOSPD2, PLRG1, ASNS, WBP11, FNBP1L, FXR1, THBS1, PDE8B, PGM2L1, MED18, PTPRZ1, DNAJC6

Targets supported by qCLASH (1):
MAT2A
